G protein-coupled purinergic nucleotide receptor activity
Mus musculus, miEAA, miRPathDB GO Molecular function mature

microRNAs (5):
- mmu-miR-3073a-3p
- mmu-miR-466o-5p
- mmu-miR-466c-5p
- mmu-miR-466b-5p
- mmu-miR-186-5p
